GO term: supraspliceosomal complex
Species: Danio rerio
Database: Gene Ontology annotations
Description: Multicomponent complex of RNA and proteins that is composed of four active spliceosomes, termed native spliceosomes, connected to each other by the pre-mRNA. The supraspliceosome is the nuclear machine where the pre-mRNA processing takes place, like the 5'-end capping, 3'-end cleavage, splicing and editing.
Identifier: GO:0044530
Synonyms: supraspliceosome complex
Parent terms: is a spliceosomal complex
Aspect: cellular component
Evidence codes: ISS sequence or structural similarity

Genes annotated directly (1):
- rbmx (RNA binding motif protein X-linked): part of, ISS
